ESTROPIPATE
Homo sapiens, Harmonizome dataset DGIdb Drug Targets 2026

Link: https://dgidb.org/results?searchType=drug&searchTerms=ESTROPIPATE
Set type: drug
Association: protein-drug associations by data aggregation and curation
Measurement: association by data aggregation

Genes (9):
SLCO4A1 SLCO3A1 SLCO1C1 SLCO1A2 RAPGEF3 SLCO2B1 ESR1 SLCO1B1 VDR
